nonphotosensitive trichothiodystrophy
Rattus norvegicus, Alliance of Genome Resources disease annotations

A trichothiodystrophy characterized by absence of extreme sensitivity to UV radiation.

Identifier: DOID:0111867
Synonyms: ABHS; Amish Brittle Hair Brain Syndrome; Amish Brittle Hair Syndrome; BIDS; BIDS BRITTLE HAIR-IMPAIRED INTELLECT-DECREASED FERTILITY-SHORT STATURE SYNDROME; BIDS Syndrome
Parent terms: is a trichothiodystrophy
Child terms with annotated genes: nonphotosensitive trichothiodystrophy 4 (1); nonphotosensitive trichothiodystrophy 8 (1); nonphotosensitive trichothiodystrophy 9 (1); nonphotosensitive trichothiodystrophy 5 (2); nonphotosensitive trichothiodystrophy 7 (1); nonphotosensitive trichothiodystrophy 6 (1)
Evidence codes: IEA electronic annotation

Associated genes (3):
- Tars1 (threonyl-tRNA synthetase 1): implicated via orthology, IEA based on THS1 (Sce)
- Tars2 (threonyl-tRNA synthetase 2, mitochondrial): implicated via orthology, IEA based on THS1 (Sce)
- Tars3 (threonyl-tRNA synthetase 3): implicated via orthology, IEA based on THS1 (Sce)

Further genes annotated to more specific terms (6):
Aars1 Gtf2e2 Mars1 Mplkip Rnf113a1 Rnf113a2
